Sfpq (splicing factor proline/glutamine rich (polypyrimidine tract binding protein associated))
Mus musculus, TFLink, small- and large-scale evidence

Targets (1):
- Cyp11a1 (cytochrome P450, family 11, subfamily a, polypeptide 1)
